Organism: Homo sapiens
Source: ChEA3 tissue library, liver
Content: genes co-expressed with the factor in samples of this tissue

Co-expressed genes (300):
VNN1, MIA3, A1CF, KCTD3, RNF152, RP1-81D8.5, SLC38A4, SLC30A1, SERPINA10, AVPR1A, NR5A2, EDEM3, RPS4XP18, AC024067.1, OR52B6, NAMPT, MARK3P1, RP3-406A7.5, CFH, RP11-108M11.3, SRD5A1, AC000362.1, MYO1B, MTATP6P19, RPL39P29,
LSM3P4, LPGAT1, CPED1, ABCA6, RP11-395G17.1, SOX5, ADORA2BP1, RP11-438N5.4, RP11-13A1.2, ALDH6A1, TRAJ10, LARP4, TRAJ14, CTD-2533K21.2, RP11-427E4.1, RP3-466I7.1, AASS, RP11-123C21.1, RP5-1166A24.1, GTPBP10, LL0XNC01-138C3.2, RP11-6C10.1, MAN1A1, UBE2CP3, TRGV6,
ABCA8, MASP1, ADAD1P2, GPR33, HGF, PIGUP1, RP11-378J18.6, MYL6P4, LIN7A, RP11-592P9.3, ERO1B, AC093166.2, RP11-169K17.2, SLC16A7, UTP25, KMO, SLC25A13, EDEM1, RNF133, CTD-2272G21.2, C8B, SORBS2, GC, RUNDC3B, AC005588.2,
ELK4, F9, RP11-457P14.6, RP5-934G17.6, SALL1, RP11-852E15.1, ABCB11, ARG1, TRAJ1, LARP1BP2, MON2, RP11-760D2.12, PUS10, OR13C7, TRAJ45, LRRC18, SLC30A10, RP1-209B5.2, GYS2, HOOK1, RPL21P50, EDNRB, HSD17B4, RPL7L1P9, NADK2,
GDF2, SLC41A2, IQGAP2, C6, PANK1, SNRPGP12, MTCO2P15, AC000374.1, CYP4V2, RP11-485C11.1, SORL1, NR1H4, AC079781.8, WDR72, AR, ST6GAL1, IGF1, RP3-382I10.3, THAP5, OR7A19P, CCNG1P1, ODR4, IL1RAPL2, EGLN1, MPDZ,
RP11-29H23.6, LPA, PLSCR4, ALDH8A1, ACADSB, RORA, PAH, KICS2, ZKSCAN1, SLC2A2, PIK3C2G, GPHN, AMD1P2, XYLB, HLF, RP11-38G5.3, LPIN2, PLG, DHTKD1, HNRNPA1P76, SLC35D1, SORBS1, CYP3A5, RP11-570P14.1, PCCA,
ADGRA3, CYP2C9, RP11-317F20.2, HSDL2, PDE3B, RP11-568G11.4, WWP1, IL1RAP, CP, PDC, MTHFD1, HSPE1P21, SAR1B, SELENOI, PPARGC1A, MESTP1, EPB41L4B, SERBP1P6, CPS1, PBLD, CD302, MTARC2, GS1-124K5.7, LONP2, ITPR2,
PALM2AKAP2, MTCO1P55, ENTPD5, RP11-751K21.1, DMGDH, LIPG, FLT1P1, GOLGA4, RP11-440E5.1, MYRIP, HINT2P1, XDH, SEPSECS, F5, SLC22A3, RP11-545J16.1, CPEB3, SLC7A2, RP11-400G3.5, RPL17P43, KNG1, SLITRK3, ABCC9, AL137164.1, CRIPTOP6,
CFTRP1, RP11-638I2.10, RALGAPA2, SLC23A2, GATM, ZCCHC2, AC011998.2, BHMT2, EHHADH, MMAA, TRMT11, RP11-47A17.2, SPMIP3, TUBE1, HS3ST3B1, KLF12, RP11-173A6.2, RP11-12A20.12, MBL2, BCLAF1P2, SLC1A2, ACSL1, TRIP11, HSD11B1, FGL2,
OR56B1, SLC22A25, SLC27A2, PPIAP10, ITIH2, NUGGC, ITGA1, CFHR4, AGMO, UBR3, PPP4R4, NFIA, ITIH1, MYO16, RP11-332O19.2, C4BPB, KCTD9P4, PARP1P1, RP11-55K22.2, KCNT2, AL672296.1, ALDH5A1, BLNK, AQP9, ACOX1,
CCDC71L, ADRA1A, COX4I1P1, COLEC10, GAREM1, LL0XNC01-116E7.5, RP11-210K20.6, PRG4, RP11-568G11.5, DNAJB9, C8A, APOL6, AC004022.7, CHN2, FAM47E, TSHR, TAPT1, NFX1, CPN2, LPAL2, SETD7, GABRG1, VWA8, SHMT1, ENPEP,
AGTR1, TMEM220, TRPC5, TMT1A, ARHGEF26, SNTN, KCND3, HSD17B6, ZNF684, GCH1, TRAJ3, ABCA9, MIX23P3, MAP3K2, SMIM14, PON1, RAPH1, DUSP16, HCFC2, MTCYBP24, PLPP3, LRRC2, ABCB4, ACADM, CFHR3

Transcription factor: PROX1 (prospero homeobox 1)
